Organism: Homo sapiens
Source: ChEA3 tissue library, breast
Content: genes co-expressed with the factor in samples of this tissue

Co-expressed genes (300):
NPRL3, ABHD17A, ZFPM1, PIAS4, MIER2, MIDN, MPHOSPH8, ZNF579, NFIC, ZNF865, MAP2K7, JMJD8, SOX12, MED16, FZR1, RNPEPL1, REXO1, SPOUT1, C1orf35, TMEM161A, FUZ, MXD4, CSNK1G2, RABL6, MBD3,
AP3D1, CBARP, AHDC1, IRF2BPL, SCAF1, SURF6, EPN1, FBRSL1, YIPF2, USP42, PTCD1, RP4-583P15.15, CTD-2192J16.22, STK11, GNA11, SFSWAP, SCAMP4, PIP5K1C, TLE5, BICRA, HPS1, ATG4B, P2RY11, PPP1R37, ZC3H13,
TECPR1, MAP3K11, BRD4, RAD9A, PPP1R12C, TNRC18, BTBD2, ANKRD11, TMEM259, WIZ, MXD3, TLNRD1, DMWD, SF3A2, SPPL2B, EML3, DGAT1, BRD3, SIX5, SSBP4, ANKRD9, CTU1, TRIOBP, GS1-393G12.13, RFX1,
NCOR2, LRP3, LTBP3, TMEM120A, PNKP, MGRN1, PACS2, VARS2, PHRF1, PRR12, STK25, INTS11, C8orf82, LZTS2, NSMF, STAG3L2, MIB2, POLRMT, SNAPC4, AMDHD2, FBXO46, FLYWCH1, DOC2A, MED25, NUMBL,
TNK2, ZNF213, CFAP410, ZNF777, CIC, SBNO2, ADGRL1, GLIS2, PAK4, VPS51, CLCN7, CAPN10, SMARCA4, PELP1, DYNC2I1, UBE2J2, CBX6, PHYKPL, UBALD1, ZNF628, TMEM223, ZNF428, RAB11B, MAVS, HIC1,
CEP170B, TRMT2A, SLC27A1, MAMDC4, KMT2B, RAB11FIP3, TCF25, WDR13, FBXW5, PPP6R2, LSMEM2, DMPK, ALG12, BRICD5, PKD1, AGAP3, CEP164, LRFN3, BAIAP3, PGAP6, NPDC1, MAU2, CASKIN1, FHIP2B, NFATC2IP,
INF2, NCKAP5L, POLR2E, GTF2IRD1P1, ZNF316, MAP1S, CAPN15, GRAMD1A, CC2D1A, TEN1-CDK3, PHLDA3, SLC2A4RG, RP11-542C16.2, DPP7, VWA1, CDK11B, TNRC6C, CAMTA2, WDTC1, PLEKHH3, LMF1, RAI1, NSUN5P2, FAAP100, RTEL1-TNFRSF6B,
TUBGCP6, RHOT2, ZMIZ2, INTS1, DUS1L, ZNF205, ZBTB46, SNX21, SAFB2, JMJD7-PLA2G4B, PLEKHM2, ATP13A2, ZNF219, TRIM56, ACAP3, ANAPC2, AKAP17A, MARK4, CRIP2, ZC3H18, PHLDA2, CTBP1, SLC38A10, DUSP8, ZNF358,
NUP62, RNASEK-C17orf49, ARVCF, PIGQ, KCTD13, ATN1, PHKG1, IDUA, TIMM13, GAA, NACA4P, HMGN1P38, CAMSAP3, ZC3H4, MTA1, TFEB, CARM1, LRCH4, FIZ1, PRICKLE4, PLEKHA4, TAF1C, SGSM3, OTUD5, RP11-529J17.3,
TTF1, ALDH16A1, DGKQ, FBXL19, BRF1, TRABD, PNPLA6, PKD1P6, FAM234A, ERF, MEX3D, KIAA2013, BCL9L, SORBS3, TBC1D17, TBC1D10B, FKBP8, HOXC9, MKNK2, HDAC10, CPTP, PTPN23, ASB6, DOCK6, DNASE1,
RP11-514P8.6, ZNF444, ZC3H3, ATAD3B, EHMT2, AP5Z1, PEX10, TRIM8, KNOP1, ZDHHC8, WDR24, HOOK2, FBXL6, MAPK8IP3, FAM229A, DNM2, FASTK, PDLIM4, AP5B1, CLASRP, RTF1, FRMD8, C1orf159, TBL3, DGKZ,
PWWP2B, ZNF497, RP11-1212A22.1, ZNF276, SLC39A13, LMF2, RABEP2, RNF187, AGRN, ATP13A1, AC009950.1, UNKL, TMEM134, GNAI2, HEXD, ARHGEF40, ZNF414, TBKBP1, PRMT2, KLC2, COL18A1, SHC2, RFNG, NUDT17, SYMPK

Transcription factor: ZBTB7A (zinc finger and BTB domain containing 7A)
